Gene set: Myelodysplastic syndromes
Species: Homo sapiens
Database: Enrichr library Rare Diseases AutoRIF Gene Lists
Set type: genes associated with a disease
Resource: https://amp.pharm.mssm.edu/geneshot/

Genes (100):
ABCB7, ABL1, ABO, ALAS2, APC, ASXL1, BAD, BAX, BCL2, BCR, BID, BIRC5, BMF, C3, C5, CALR, CASP3, CBL, CD14, CD19, CD24, CD33, CD34, CD38, CD4,
CD5, CD55, CD59, CD7, CDKN2A, CDKN2B, CEBPA, CR1, CRP, CSF3R, CXCL12, CXCR4, DDX41, DNMT1, DNMT3A, EFS, EGR1, EPO, ETV6, EZH2, FAS, FGFR1, FLT3, FOXP3, GALE,
GATA1, GATA2, GPI, HAMP, HFE, HLA-A, HLA-B, HLA-DRB1, HOXD13, HP, IDH1, IDH2, JAK2, KIT, KRAS, MECOM, MPL, MSC, MTOR, MYC, NF1, NPM1, NRAS, NRM, NUP98,
PAPPA, PDGFRA, PDGFRB, PIGA, PTPN11, RARS1, REN, RPS14, RUNX1, SCT, SETBP1, SF3B1, SLC25A38, SRSF2, STAT3, TERT, TET2, TGFB1, TLE5, TNF, TP53, TPO, U2AF1, WT1, ZRSR2
